Organism: Homo sapiens
Source: Harmonizome dataset GeneSigDB Published Gene Signatures
Set type: PubMedID
Association: gene-PubMedID associations by PubMedID of publication reporting gene signature
Measurement: association by data aggregation

Genes (30):
RFC5 MIR106B RFC3 CCNA2 CCNE2 BUB1 ORC1 POLA1 CDK2 TK1 PCNA CDC6 MCM7 RFC4 CDC20 POLA2 MCM3 EZH2 HMGB2 RFC2 FEN1 PRIM1 TOP2A DUT HMGA2
CDK1 RRM2 RAD51 CCNB1 TYMS

Set: 17145885-Table2
Study: PMID:17145885
Link: http://genesigdb.org/genesigdb/signaturedetail.jsp?signatureId=17145885-Table2
